CCR3 chemokine receptor binding
Mus musculus, Gene Ontology annotations

Binding to a CCR3 chemokine receptor.

Identifier: GO:0031728
Synonyms: eosinophil eotaxin receptor binding
Parent terms: is a CCR chemokine receptor binding
Aspect: molecular function
Evidence codes: IEA electronic annotation; ISO sequence orthology; ISS sequence or structural similarity

Genes annotated directly (5):
- Ccl11 (C-C motif chemokine ligand 11): enables, IEA; ISO
- Ccl24 (C-C motif chemokine ligand 24): enables, IEA; ISO
- Ccl26 (C-C motif chemokine ligand 26): enables, ISO
- Ccl27a (C-C motif chemokine ligand 27A): enables, ISO
- Nars1 (asparaginyl-tRNA synthetase 1): enables, ISS; IEA; ISO
